Organism: Drosophila melanogaster
Source: Alliance of Genome Resources disease annotations
Evidence codes: IEA electronic annotation

Associated genes (20):
- 14-3-3zeta (14-3-3zeta): marker via orthology, IEA based on YWHAG (Hsa)
- Gycbeta100B (Guanylyl cyclase beta-subunit at 100B): marker via orthology, IEA based on GUCY1B1 (Hsa)
- nec (necrotic): marker via orthology, IEA based on SERPINA3 (Hsa)
- Spn27A (Serpin 27A): marker via orthology, IEA based on SERPINA3 (Hsa)
- Spn28B (Serpin 28B): marker via orthology, IEA based on SERPINA3 (Hsa)
- Spn28Da (Serpin 28Da): marker via orthology, IEA based on SERPINA3 (Hsa)
- Spn28Db (Serpin 28Db): marker via orthology, IEA based on SERPINA3 (Hsa)
- Spn28Dc (Serpin 28Dc): marker via orthology, IEA based on SERPINA3 (Hsa)
- Spn28F (Serpin 28F): marker via orthology, IEA based on SERPINA3 (Hsa)
- Spn31A (Serpin 31A): marker via orthology, IEA based on SERPINA3 (Hsa)
- Spn38F (Serpin 38F): marker via orthology, IEA based on SERPINA3 (Hsa)
- Spn42Dd (Serpin 42Dd): marker via orthology, IEA based on SERPINA3 (Hsa)
- Spn43Aa (Serpin 43Aa): marker via orthology, IEA based on SERPINA3 (Hsa)
- Spn47C (Serpin 47C): marker via orthology, IEA based on SERPINA3 (Hsa)
- Spn53F (Serpin 53F): marker via orthology, IEA based on SERPINA3 (Hsa)
- Spn55B (Serpin 55B): marker via orthology, IEA based on SERPINA3 (Hsa)
- Spn88Ea (Serpin 88Ea): marker via orthology, IEA based on SERPINA3 (Hsa)
- Spn88Eb (Serpin 88Eb): marker via orthology, IEA based on SERPINA3 (Hsa)
- Syx1A (Syntaxin 1A): implicated via orthology, IEA based on STX1A (Hsa)
- tau (tau): marker via orthology, IEA based on MAPT (Hsa)

Disease: Creutzfeldt-Jakob disease
A rare transmissible encephalopathy most prevalent between the ages of 50 and 70 years. Affected individuals may present with sleep disturbances, personality changes, ATAXIA; APHASIA, visual loss, weakness, muscle atrophy, MYOCLONUS, progressive dementia, and death within one year of disease onset. A familial form exhibiting autosomal dominant inheritance and a new variant CJD (potentially associated with ENCEPHALOPATHY, BOVINE SPONGIFORM) have been described. Pathological features include prominent cerebellar and cerebral cortical spongiform degeneration and the presence of PRIONS. (From N Engl J Med, 1998 Dec 31;339(27))
Identifier: DOID:11949
Synonyms: CJD; Creutzfeldt Jacob Disease; Creutzfeldt Jacob syndrome; Creutzfeldt-Jakob syndrome; familial Creutzfeldt Jakob disease; familial Creutzfeldt-Jakob diseases
Parent terms: is a dementia; is a prion disease
